Transcription factor: HLX (H2.0 like homeobox)
Species: Homo sapiens
Database: ChEA3 tissue library, adipose
Content: genes co-expressed with the factor in samples of this tissue

Co-expressed genes (300):
LZTS2, MTA1, YPEL3, NPDC1, VPS37B, SIX5, ZDHHC8, H1-10, SSBP4, ADRA2C, OSBPL5, CROCC, ZNF598, ERF, ABHD17A, POLD4, C1orf159, MIB2, ZNF865, CACTIN, BTBD2, GRAMD1A, DPP7, JUND, TMEM259,
BAHCC1, RALY, ARHGDIA, MLLT1, HSPB1, RAB11B, RAB11FIP3, ZC3H3, LIME1, EPN2, NR1H2, NCK2, HGS, E4F1, FAM43A, MAFK, RARA, TLNRD1, ZNF358, PPP1R16A, UBALD1, UCKL1, PPP1R35, SF3A2, WHRN,
GAK, ARRDC1, RPLP1, FLYWCH1, MAP3K10, PIDD1, RFNG, AXIN1, CEBPD, CTBP1, HIC1, CDC42EP1, HDAC5, FAAP20, CFAP410, SPSB3, NHERF2, CITED2, PTP4A3, NELFA, C1QTNF12, FBRS, GTPBP6, ZBTB45, TSPAN4,
GSDMD, SEMA4C, ARSA, TICAM1, SIGIRR, BCL7C, IDUA, SLC75A1, WIZ, RIPOR1, ARMC5, COXFA4L2, MED25, IFITM3, COL18A1, CLCN7, RPS15, RHOT2, BICRA, LOC440461, RNF126, METRNL, RBM42, ARHGEF4, INPP5E,
ZFTRAF1, RELA, EHMT2, VPS51, TBKBP1, ZBTB7A, RAI1, CST3, CDK10, RAB43, CPSF1, ASMTL, WDR81, EGFL7, PAXX, PIGQ, KLF2, NLGN2, ATXN2L, PPDPF, EXOC3L2, RAB3IL1, PITPNM2, CAPN15, CHERP,
PHRF1, CRTC1, RABL6, RNH1, BRD1, CEP131, LRRC32, TMUB1, SLX1A, HSPB2-C11orf52, ZNF579, GNA11, PKD1P6, CSNK1G2, SLC39A4, MAP1S, TMEM256-PLSCR3, SAMD4B, CTDP1, RP4-583P15.15, APBA3, UPF1, CYGB, SELENOM, DLL1,
ATP5F1D, PKN1, UBXN6, AKAP17A, SLC67A1, PRR14, ID1, MXRA8, MAP1LC3A, RASIP1, JAG2, ZNF316, C1QTNF4, LMF2, CDC37, TELO2, MAPK8IP3, RNPEPL1, SYNGAP1, UBE2I, CHMP6, FBXL12, TMEM204, PIP5K1C, A4GALT,
TEPSIN, AGAP3, TRIM47, MED15, CRIP2, WDR24, MEN1, NUDT22, SLC25A6, TNIP2, PTBP1, CDK2AP2, IER2, PPP2R3B, UNC93B1, GLI4, CORO1B, LRFN4, NAGPA, ZNF628, B3GNT8, TRIR, ATG4B, HOXB2, CPTP,
EXD3, TCEA2, DVL1, ULK1, GAA, ASPSCR1, TOLLIP, LRCH4, REXO1, NDOR1, TNK2, SYDE1, PPP1R37, TSC22D4, CHST7, ARFRP1, BCAM, EEF1D, TRMT61A, CEBPB, SCAMP4, GNB2, ARL6IP4, FBXW5, TMEM88,
RNF208, ANKS3, SART1, HMG20B, MZT2B, SETD1A, MAP3K11, SCRIB, ABCA2, KLC2, EMD, MOSPD3, KIFC2, PKD1, C1orf35, PARP10, SLC2A4RG, GHDC, JMJD8, MROH1, GPX1, UCN, TLE2, IFITM2, ZNF467,
FRS3, RBM10, ZNF768, ZNF703, PACS2, SCNN1D, FBRSL1, MST1, ORAI1, RFX1, LRP3, GPAA1, STRN4, TAF10, PLEKHM2, ZNF574, CYBA, LYL1, UBE2J2, PPP1R12C, JOSD2, INTS11, MELTF, ACD, PNKP,
CPLX1, KLHL26, DRD4, RP11-5A19.5, MBD3, CENPB, CTB-50L17.10, ZNF503, RPS28, FHIP2B, ZFPL1, PELP1, MRTFA, INTS1, RANBP3, SIPA1, EPN1, CDC42EP2, PRR12, GRIN3B, DMWD, ELANE, ARHGEF1, AIP, GADD45B
